auriculocondylar syndrome
Homo sapiens, GenCC gene-disease validity submissions

Identifier: MONDO:0000107

Genes (3):
- EDN1 (endothelin 1): supportive (autosomal dominant, Orphanet) PMID:24268655; limited (autosomal recessive, ClinGen) PMID:8152482 PMID:9449664
- GNAI3 (G protein subunit alpha i3): supportive (autosomal dominant, Orphanet) PMID:22560091; moderate (autosomal dominant, ClinGen) PMID:22560091 PMID:23315542
- PLCB4 (phospholipase C beta 4): supportive (autosomal dominant, Orphanet) PMID:22560091

Shown not to apply (1):
- HDAC9 (histone deacetylase 9): disputed evidence (autosomal dominant, ClinGen)
